# negative regulation of kidney smooth muscle cell differentiation

Organism: Macaca mulatta
Source: Gene Ontology annotations
Aspect: biological process
Evidence codes: IEA electronic annotation

Any process that stops, prevents or reduces the frequency, rate or extent of kidney smooth muscle cell differentiation.

Genes annotated directly (1):
- SHH (sonic hedgehog signaling molecule): involved in, IEA

Identifier: GO:2000357
Parent terms: is a negative regulation of smooth muscle cell differentiation; is a regulation of kidney smooth muscle cell differentiation
Regulates: negatively regulates kidney smooth muscle cell differentiation
